Gastric Polyposis
Rattus norvegicus, Rat Genome Database disease ontology annotations

Identifier: DOID:9003987
Parent terms: is a Stomach Neoplasms; is a Adenomatous Polyps
Child terms with annotated genes: Gastric Adenocarcinoma and Proximal Polyposis of the Stomach (2)
Evidence codes: ISO sequence orthology

Genes annotated directly (3):
- Apc (APC regulator of WNT signaling pathway): ISO from ClinVar PMID:10083733
- Rbm20 (RNA binding motif protein 20): ISO from ClinVar PMID:19712804
- Stk11 (serine/threonine kinase 11): ISO from ClinVar PMID:19892943

Further genes annotated to more specific terms (1):
C3
